NHSL1 (Homo sapiens): relations recorded in curated interaction databases

NHSL1 interacts with ABI1 (IntAct/BioGRID) [PMID 26496610, 31980649]; ABI2 (IntAct/DIP/BioGRID) [PMID 24357318, 28514442, 33961781]; ACTB (BioGRID) [PMID 34079125]; AMZ1 (IntAct/BioGRID) [PMID 28514442, 33961781]; ATP2A2 (DIP) [PMID 24357318]; BRK1 (DIP/BioGRID) [PMID 24357318, 33961781]; CDH1 (BioGRID) [PMID 25468996]; CDIPT (DIP) [PMID 24357318]; CTNNA1 (BioGRID) [PMID 34079125]; CTNNB1 (BioGRID) [PMID 34079125]; CYFIP1 (DIP) [PMID 24357318]; DST (DIP) [PMID 24357318]; DYNLL2 (BioGRID) [PMID 33961781]; EGLN3 (IntAct/BioGRID) [PMID 26972000]; FGFR1 (IntAct/BioGRID) [PMID 35384245]; FHIP2A (IntAct) [PMID 34882091]; GSK3A (BioGRID) [PMID 36779422]; GSK3B (BioGRID) [PMID 36779422]; KRT18 (DIP) [PMID 24357318]; KRT19 (DIP) [PMID 24357318]; KRT8 (DIP) [PMID 24357318]; LCP1 (DIP) [PMID 24357318]; LIMA1 (DIP) [PMID 24357318]; MAGEA9 (BioGRID) [PMID 33961781]; MAGEA9B (BioGRID) [PMID 33961781].
NHSL1 interacts with MYO18A (DIP) [PMID 24357318]; NCK1 (BioGRID) [PMID 33961781]; NCK2 (IntAct/BioGRID) [PMID 26186194, 28514442, 33961781]; NCKAP1 (DIP/BioGRID) [PMID 24357318, 33961781, 35271311]; NDC80 (BioGRID) [PMID 34079125]; NHSL3 (BioGRID) [PMID 33961781]; PFN1 (BioGRID) [PMID 34079125, 35271311]; PIK3C2A (DIP) [PMID 24357318]; PPP2CA (BioGRID) [PMID 35271311]; PPP2R1A (BioGRID) [PMID 33961781]; PPP2R5A (BioGRID) [PMID 33961781]; PPP2R5B (BioGRID) [PMID 33961781]; PRNP (BioGRID) [PMID 36543142]; PTPRA (BioGRID) [PMID 32062451]; PTPRM (IntAct/BioGRID) [PMID 27880917]; PTPRU (IntAct/BioGRID) [PMID 27880917]; S100A2 (BioGRID) [PMID 33961781]; S100B (BioGRID) [PMID 33961781]; TIMM50 (DIP) [PMID 24357318]; TOP3B (BioGRID) [PMID 35748872]; TP53 (BioGRID) [PMID 32807901]; TRIM25 (BioGRID) [PMID 29117863]; TULP3 (BioGRID) [PMID 33187986]; VASP (BioGRID) [PMID 34079125]; VIRMA (BioGRID) [PMID 29507755].
NHSL1 interacts with WASF1 (DIP/BioGRID) [PMID 24357318, 35271311]; WASF2 (DIP/BioGRID) [PMID 24357318, 35271311]; WASF3 (DIP) [PMID 24357318]; YWHAB (IntAct/BioGRID) [PMID 36931259]; YWHAG (IntAct/BioGRID) [PMID 36931259]; YWHAH (IntAct/BioGRID) [PMID 28514442, 33961781, 36931259]; YWHAQ (IntAct/BioGRID) [PMID 36931259]; YWHAZ (IntAct/BioGRID) [PMID 36931259]; ZRANB1 (BioGRID) [PMID 35944360].